Gene list: palatal shelf fusion with tongue or mandible
Species: Mus musculus (genes given as human orthologs)
Database: Harmonizome dataset MGI Mouse Phenotype Associations 2023
Description: palatal shelves do not elevate during development and instead fuse with tongue tissues or with the mandible tissues (Mammalian Phenotype Ontology, MP_0009884)
Set type: phenotype
Association: gene-phenotype associations from phenotyping studies of knockout mice
Measurement: association by various assays depending on phenotype

Genes (8):
SFN, FGFR2, RIPK4, JAG2, FGF10, KDF1, ARHGAP29, IRF6
